Organism: Homo sapiens
Source: miEAA, miRTarBase mature

microRNAs (69):
- hsa-miR-4776-3p
- hsa-miR-5590-5p
- hsa-miR-6867-3p
- hsa-miR-561-3p
- hsa-miR-412-3p
- hsa-miR-181a-2-3p
- hsa-miR-130a-5p
- hsa-miR-1-5p
- hsa-miR-4713-5p
- hsa-miR-4729
- hsa-miR-4659b-5p
- hsa-miR-200a-5p
- hsa-miR-3944-5p
- hsa-miR-648
- hsa-miR-548ag
- hsa-miR-2054
- hsa-miR-455-5p
- hsa-miR-2355-5p
- hsa-miR-4709-3p
- hsa-miR-19b-3p
- hsa-miR-143-5p
- hsa-miR-135a-3p
- hsa-miR-4712-5p
- hsa-miR-8087
- hsa-miR-548at-5p
- hsa-miR-23b-3p
- hsa-miR-6509-3p
- hsa-miR-511-3p
- hsa-miR-6754-3p
- hsa-miR-3074-5p
- hsa-miR-3925-3p
- hsa-miR-570-5p
- hsa-miR-4715-3p
- hsa-miR-23c
- hsa-miR-519e-5p
- hsa-miR-3064-3p
- hsa-miR-6832-5p
- hsa-miR-6837-3p
- hsa-miR-548ba
- hsa-miR-19a-3p
- hsa-miR-7152-5p
- hsa-miR-135b-3p
- hsa-miR-296-3p
- hsa-miR-770-5p
- hsa-miR-183-3p
- hsa-miR-19a-5p
- hsa-miR-4659a-5p
- hsa-miR-515-5p
- hsa-miR-1914-5p
- hsa-miR-3674
- hsa-miR-548ai
- hsa-miR-3124-3p
- hsa-miR-4732-5p
- hsa-miR-1257
- hsa-miR-6845-3p
- hsa-miR-200b-5p
- hsa-miR-766-3p
- hsa-miR-491-5p
- hsa-miR-3692-3p
- hsa-miR-193b-5p
- hsa-miR-298
- hsa-miR-656-3p
- hsa-miR-19b-2-5p
- hsa-miR-19b-1-5p
- hsa-miR-5681a
- hsa-miR-23a-3p
- hsa-miR-5589-3p
- hsa-miR-629-3p
- hsa-miR-670-3p

microRNA set: ZNF138
